Organism: Homo sapiens
Source: GeneSigDB
Tissue: Lymphoma
Study organism: Human
Platform: Custom cDNA Array
Source paper: PMID 15479729, Table11

Genes (38):
- CD38 (CD38 molecule)
- CD3G (CD3 gamma subunit of T-cell receptor complex)
- CD44 (CD44 molecule (IN blood group))
- CD74 (CD74 molecule)
- CD79A (CD79a molecule)
- CD79B (CD79b molecule)
- CD83 (CD83 molecule)
- CSF2RB (colony stimulating factor 2 receptor subunit beta)
- EBI3 (Epstein-Barr virus induced 3)
- EHMT2 (euchromatic histone lysine methyltransferase 2)
- HLA-DMA (major histocompatibility complex, class II, DM alpha)
- HLA-DQB1 (major histocompatibility complex, class II, DQ beta 1)
- HLA-DRB4 (major histocompatibility complex, class II, DR beta 4)
- IFNAR2 (interferon alpha and beta receptor subunit 2)
- IFNGR2 (interferon gamma receptor 2)
- IGLJ3 (immunoglobulin lambda joining 3)
- IL10 (interleukin 10)
- IL13 (interleukin 13)
- IL6R (interleukin 6 receptor)
- IL7 (interleukin 7)
- ITGA4 (integrin subunit alpha 4)
- ITGB1 (integrin subunit beta 1)
- JCHAIN (joining chain of multimeric IgA and IgM)
- KDELR2 (KDEL endoplasmic reticulum protein retention receptor 2)
- LGALS1 (galectin 1)
- LGALS3 (galectin 3)
- LILRB4 (leukocyte immunoglobulin like receptor B4)
- LRRC23 (leucine rich repeat containing 23)
- MME (membrane metalloendopeptidase)
- NTN3 (netrin 3)
- RARG (retinoic acid receptor gamma)
- RELB (RELB proto-oncogene, NF-kB subunit)
- SDCBP (syndecan binding protein)
- SOCS3 (suppressor of cytokine signaling 3)
- TGFBR2 (transforming growth factor beta receptor 2)
- TNFRSF14 (TNF receptor superfamily member 14)
- TNFRSF9 (TNF receptor superfamily member 9)
- VPS13D (vacuolar protein sorting 13 homolog D)

Signature: Lymphoma_Guedez05_40genes
Table 1. Changes in B-cell differentiation antigens * Average (log ratio) of 3 arrays (P < .0005)
